Structure: vulva
Species: Caenorhabditis briggsae
Database: WormBase anatomy annotations
Description: female genital.
Identifier: WBbt:0006748
Parent terms: is a hermaphrodite-specific; is a sex organ; part of midbody; part of egg-laying apparatus
Child terms with annotated genes: vulval cell (2)

Genes expressed here (1):
- Cbr-hda-1 (Protein CBR-HDA-1): WBPaper00043890

Further genes annotated to more specific terms (1):
- CBG02702 (Protein CBG02702)
